# calcium ion homeostasis

Organism: Mus musculus
Source: Gene Ontology annotations
Aspect: biological process
Evidence codes: IBA biological aspect of ancestor; IDA direct assay; IEA electronic annotation; IGI genetic interaction; IMP mutant phenotype; ISO sequence orthology; ISS sequence or structural similarity; TAS traceable author statement

Any process involved in the maintenance of an internal steady state of calcium ions within an organism or cell.

Genes annotated directly (47):
- Sgcd (sarcoglycan, delta (dystrophin-associated glycoprotein)): acts upstream of or within, IMP PMID:19931597
- Snx10 (sorting nexin 10): acts upstream of or within, IMP PMID:25811986
- Cst5 (cystatin D): involved in, IMP (part of endochondral ossification; part of bone mineralization; occurs in growth plate cartilage chondrocyte) PMID:16680148
- Josd2 (Josephin domain containing 2): acts upstream of or within, IMP (occurs in cardiac muscle cell) PMID:39195964
- Psen1 (presenilin 1): involved in, IBA
- Slc8a1 (solute carrier family 8 (sodium/calcium exchanger), member 1): involved in, IMP (occurs in heart) PMID:10967099; IEA
- Lcn6 (lipocalin 6): acts upstream of or within, IMP (occurs in sperm) PMID:29045572
- Abcc6 (ATP-binding cassette, sub-family C member 6): involved in, IGI with Abcc6 (part of response to magnesium ion; part of inhibition of non-skeletal tissue mineralization; part of response to sodium phosphate; occurs in metanephros; occurs in arcuate artery) PMID:24732453; IGI with Abcc6 (part of response to magnesium ion; part of inhibition of non-skeletal tissue mineralization; part of response to sodium phosphate; occurs in metanephros; occurs in renal artery) PMID:24732453; IGI with Abcc6 (part of response to magnesium ion; part of inhibition of non-skeletal tissue mineralization; part of response to sodium phosphate; occurs in metanephros; occurs in medullary tubule) PMID:24732453; IGI with Enpp1 (part of response to magnesium ion; part of inhibition of non-skeletal tissue mineralization; part of response to sodium phosphate; occurs in metanephros; occurs in arcuate artery) PMID:24732453; 10 more
- Slc34a1 (solute carrier family 34 (sodium phosphate), member 1): involved in, IGI with Enpp1 (part of inorganic diphosphate transport; part of response to sodium phosphate; occurs in urine) PMID:28704395; IMP (part of inorganic diphosphate transport; part of response to sodium phosphate; occurs in urine) PMID:28704395
- Alpl (alkaline phosphatase, liver/bone/kidney): involved in, IDA (part of inhibition of non-skeletal tissue mineralization) PMID:21490328; IMP PMID:28592560; IEA; ISO PMID:28592560
- Calhm5 (calcium homeostasis modulator family member 5): involved in, IMP PMID:41894331
- Znhit1 (zinc finger, HIT domain containing 1): involved in, IMP PMID:35167494
- Umod (uromodulin): acts upstream of or within, IMP PMID:20591941; IMP PMID:30007527
- Itpr3 (inositol 1,4,5-triphosphate receptor 3): involved in, ISS; IEA; ISO
- Apoe (apolipoprotein E): acts upstream of or within, IGI with Ccdc3 PMID:36281455
- Pthlh (parathyroid hormone-like peptide): involved in, TAS (occurs in serum) PMID:19968565
- Wfs1 (wolframin ER transmembrane glycoprotein): involved in, IEA; ISS; IBA; ISO
- Hrc (histidine rich calcium binding protein): acts upstream of or within, IDA PMID:16600288
- Cav1 (caveolin 1, caveolae protein): acts upstream of or within, IMP PMID:12651616
- Slc24a4 (solute carrier family 24 (sodium/potassium/calcium exchanger), member 4): involved in, IMP (occurs in hypothalamus; occurs in neuron) PMID:25096581
- Ccdc47 (coiled-coil domain containing 47): acts upstream of or within, IMP PMID:17204322
- Cib2 (calcium and integrin binding family member 2): involved in, IMP PMID:23023331; IBA
- Nt5e (5' nucleotidase, ecto): involved in, IGI with Abcc6 PMID:28592560
- Trpv6 (transient receptor potential cation channel, subfamily V, member 6): acts upstream of or within, IMP PMID:17129178 | involved in, IMP PMID:22878123
- Fam3a (FAM3 metabolism regulating signaling molecule A): acts upstream of or within, IMP PMID:31944392
- Grin1 (glutamate receptor, ionotropic, NMDA1 (zeta 1)): acts upstream of or within, IDA PMID:7907365
- Letmd1 (LETM1 domain containing 1): acts upstream of or within, IMP (occurs in mitochondrion) PMID:31980577
- Tnfsf11 (tumor necrosis factor (ligand) superfamily, member 11): acts upstream of or within, IGI with Inpp4b PMID:21982707
- Pth (parathyroid hormone): involved in, IDA PMID:11606467; IMP (occurs in serum) PMID:19968565
- Selenon (selenoprotein N): involved in, ISS; IBA; IEA; ISO
- Fgf23 (fibroblast growth factor 23): involved in, IDA (part of response to sodium phosphate) PMID:23523568
- Kdr (kinase insert domain protein receptor): acts upstream of or within, IDA PMID:8356051
- Cib3 (calcium and integrin binding family member 3): involved in, IBA
- Trpv5 (transient receptor potential cation channel, subfamily V, member 5): involved in, IMP PMID:14679186
- Fgfr3 (fibroblast growth factor receptor 3): involved in, IGI with Fgfr1 (part of response to sodium phosphate) PMID:23523568
- Stc2 (stanniocalcin 2): acts upstream of or within, IGI with Kl PMID:22285620
- Asph (aspartate-beta-hydroxylase): involved in, ISO
- Psen2 (presenilin 2): involved in, IBA
- Trim24 (tripartite motif-containing 24): acts upstream of or within, IMP PMID:18287084
- Fgfr1 (fibroblast growth factor receptor 1): involved in, IGI with Fgfr3 (part of response to sodium phosphate) PMID:23523568
- Spp1 (secreted phosphoprotein 1): involved in, IDA (part of bone mineralization) PMID:12817751
- Ank (progressive ankylosis): involved in, IMP (part of bone mineralization) PMID:12817751; IMP (part of inhibition of non-skeletal tissue mineralization) PMID:21490328
- Ccdc3 (coiled-coil domain containing 3): acts upstream of or within, IGI with Apoe PMID:36281455
- Enpp1 (ectonucleotide pyrophosphatase/phosphodiesterase 1): involved in, IMP (part of bone mineralization) PMID:12817751; IMP (part of inhibition of non-skeletal tissue mineralization) PMID:21490328; IMP (occurs in plasma) PMID:22359666; IMP (part of kidney development) PMID:22359666; 27 more
- Tmtc2 (transmembrane and tetratricopeptide repeat containing 2): involved in, ISS; IEA; ISO
- Wnk4 (WNK lysine deficient protein kinase 4): involved in, IMP PMID:31496133
- Kl (klotho): acts upstream of or within, IGI with Stc2 PMID:22285620

Genes annotated directly: involved in, IEA; ISO (4):
- Atp6v1b1 (ATPase, H+ transporting, lysosomal V1 subunit B1)
- Cyp27b1 (cytochrome P450, family 27, subfamily b, polypeptide 1)
- Fam20a (FAM20A, golgi associated secretory pathway pseudokinase)
- Jph2 (junctophilin 2)

Further genes annotated to more specific terms (218):
Dmpk, Tmbim6, Edn3, Bnip3, Fzd9, Pik3cb, Bcl2, Trpc6, Prkcb, Mcub, Ccr1l1, Anxa7, Tex101, Smdt1, Ccl8, Atp2c2, Mcu, Casr, Calb2, Trpv4, Npy1r, Grin2a, Slc24a5, Kcnh1, P2rx1,
Slc37a4, Kctd17, Calcb, Ccl3, Sppl2c, Cul5, Ncs1, Calca, Htr2c, Sypl2, Nucb2, Pkhd1, Xk, Gpr3, Rgn, Drd2, Slc24a3, Myo5a, S100b, Pml, Rap1gds1, Slc24a2, Cnr1, Gcm2, Pygm,
Atp13a3, Htr1b, Cdh23, Efhc1, Trpm8, Atp2b2, Trpc7, Itpr1, Atp2b3, Micu1, Chga, P2ry4, Cacna1e, Slc24a1, App, Prkce, Slc8b1, Herpud1, Pkd2, Stoml2, Nptn, Kcnk16, Trpa1, Ccr2, Atp1b1,
Drd3, Cacna1c, Cacnb4, Letm1, Sv2a, Marcksl1, Bok, Adora1, Ednra, Grid2ip, Fto, Grin2b, Nol3, Ctrc, Hexb, Calb1, Vps54, Pdzd8, Camk2d, Tmem64, Sv2b, Tspoap1, Atp2b4, Ccl5, Slc25a23,
Afg3l2, Stim1, Csrp3, Mfn2, Cav3, Cherp, Ccr1, Wnt5a, Ywhae, Cnga1, Erc1, Htr2a, Atp13a5, Pacs2, Atp13a2, Cd40, Anxa6, Hcrtr1, Ntrk2, Mcur1, Fxn, P2ry2, Hcrtr2, Fxyd1, Atp2a2,
Cacna1b, Trpc5, Tnni3, F2, Tcirg1, Gpr12, Slc30a1, P2rx2, Gper1, Hc, Trpc2, Dhrs7c, Tgfb1, Rmdn3, Synpo, Clcc1, Cngb1, Ryr1, Osbpl2, Edn1, Dmtn, Cdh5, Trpc1, Tmtc4, Edn2,
Trpc4, Tgm2, Cacnb2, Slc10a7, Ank2, Maip1, Atp2b1, Cartpt, Erc2, Atp13a4, Slc35g1, P2ry1, Vdr, Ccl2, Immt, Thada, Slc8a2, Cacna1a, Slc25a27, Tunar, Fate1, Atp2c1, Casq2, Npy, Vapb,
Pth1r, Ryr3, Stc1, Atp2a3, Grik2, Bak1, Micu2, Tmco1, Atp2a1, Tmem178, 1600014C10Rik, Stim2, Micu3, Trdn, Atf4, Grina, Cav2, Kel, Htr2b, Slc8a3, Cln3, Atp13a1, Nppc, Clstn1, Myh7b,
Tpcn2, Cacna1d, Bax, Selenok, Pln, Tmem203, Tmem165, Ryr2, Rimbp2, Chrna7, Trpc3, Adcy8, Inpp4b, Cacna1f, Drd4, Cdk5, Disc1, Prkca

Identifier: GO:0055074
Synonyms: regulation of calcium ion concentration
Parent terms: is a monoatomic cation homeostasis; is a inorganic ion homeostasis
Child terms with annotated genes: intracellular calcium ion homeostasis (234)
